Gene set: negative regulation of cysteine-type endopeptidase activity involved in apoptotic process
Species: Homo sapiens
Database: Harmonizome dataset GO Biological Process Annotations
Description: Any process that stops, prevents, or reduces the frequency, rate or extent of a cysteine-type endopeptidase activity involved in the apoptotic process. (Gene Ontology, GO_0043154)
Link: http://amigo.geneontology.org/amigo/term/GO:0043154
Set type: biological process
Association: gene-biological process associations from curated gene annotations
Measurement: association by literature curation

Genes (75):
CRYAB, BIRC5, NLRC4, INTS1, CD44, SFRP2, LAMTOR5, PARK7, SRC, BIRC7, HGF, NLE1, MAP2K5, DHCR24, GAS6, IFI6, HERPUD1, RAF1, IL24, SNCA, MDM2, ARRB1, USP47, NOL3, GPI,
RFFL, TFAP2B, SERPINB9, IL6, DNAJB6, MICAL1, AVP, CD27, POR, VIL1, PLAUR, PAX2, DPEP1, RAG1, MMP9, FABP1, KLF4, SH3RF1, XIAP, AQP1, BIRC2, RPS6KA3, CDKN2D, VEGFA, BCL2L12,
SIAH2, GPX1, NAIP, PAK2, CSNK2A1, TNFAIP8, ARRB2, LEF1, RNF34, BIRC3, SFN, FNIP1, AKT1, IGBP1, PRDX5, MT3, BIRC8, WNT9A, TRIAP1, DDX3X, THBS1, RPS6KA1, TNFSF14, MRTFA, PRDX3
